Organism: Homo sapiens
Source: Harmonizome dataset HPO Gene-Disease Associations
Set type: phenotype
Association: gene-phenotype associations by mapping disease genes to disease phenotypes
Measurement: association by data aggregation

Genes (23):
- HSPB1 (heat shock protein family B (small) member 1)
- PRX (periaxin)
- KIF1B (kinesin family member 1B)
- GDAP1 (ganglioside induced differentiation associated protein 1)
- DCAF8 (DDB1 and CUL4 associated factor 8)
- PDK3 (pyruvate dehydrogenase kinase 3)
- SBF2 (SET binding factor 2)
- POLG (DNA polymerase gamma, catalytic subunit)
- MPZ (myelin protein zero)
- FHL1 (four and a half LIM domains 1)
- MTRFR (mitochondrial translation release factor in rescue)
- MFN2 (mitofusin 2)
- NEFL (neurofilament light chain)
- LMNA (lamin A/C)
- GNB4 (G protein subunit beta 4)
- GAN (gigaxonin)
- HSPB3 (heat shock protein family B (small) member 3)
- EGR2 (early growth response 2)
- TIA1 (TIA1 cytotoxic granule associated RNA binding protein)
- RAB7A (RAB7A, member RAS oncogene family)
- TTN (titin)
- PMP22 (peripheral myelin protein 22)
- TDP1 (tyrosyl-DNA phosphodiesterase 1)

Set: steppage gait
An abnormal gait pattern that arises from weakness of the pretibial and peroneal muscles due to a lower motor neuron lesion. Affected patients have footdrop and are unable to dorsiflex and evert the foot. The leg is lifted high on walking so that the toes clear the ground, and there may be a slapping noise when the foot strikes the ground again. (Human Phenotype Ontology, HP_0003376)
Link: http://compbio.charite.de/hpoweb/showterm?id=HP:0003376
